MP_PRENATAL_LETHALITY_PRIOR_TO_HEART_ATRIAL_SEPTATION_INCOMPLETE_PENETRANCE
Mus musculus, MSigDB 2026.2.Mm, Mammalian Phenotype Ontology

the appearance of lower than Mendelian ratios of organisms of a given genotype due to death of some, but not all of the organisms, prior to the completion of heart atrial septation (Mus: E14.5-15.5)

Exact source: MP:0031660

Members (406):
Ubn2, Bmp8b, Parva, Sirt1, Epas1, Pax3, Dad1, Stim1, Letm1, Dync2i2, Trpm6, Safb, Jun, Nes, Mcm10, Meis1, Kmt2c, F5, Kif11, Dph1, Nr2c2, Ccn3, Dyrk1a, Zfp296, Kif18a,
Sos1, Sox18, Sall1, Bsg, Sptan1, Tgfbrap1, Itpk1, Peg3, Tro, Dhcr7, Il6st, Ywhaq, Arpc5, Vcan, Acvr2a, Kit, Pik3cb, Chd7, Axin2, Optn, Dnmt3b, Mdm4, Vps39, Dnm1l, Zfpm1,
Calm1, Kpna7, Sox7, Kdm8, Nhlrc2, Ptch1, Cops6, Lrp6, Lztfl1, Tbx2, Fgl2, Kdm6a, Ncoa6, Huwe1, Aip, Tmem107, Kdm1a, Trp63, Pdpn, Naca, Exosc1, Rcor1, Erf, Lig3, Cited2,
Rpl5, Mad2l2, Aggf1, Wdr48, Impdh2, Hsd17b2, Ino80, Gab1, Heg1, Kat2a, Flvcr1, Smn1, Gapdh, Pole4, Bbs1, Nr5a2, Matr3, Krt8, Slc34a2, Wnt3a, Glrx3, Baiap2, Ttn, Itga4, Npr2,
Pdcd2l, Wnt11, Dll4, Rif1, Jup, Cdk2ap1, Phf13, Flrt3, Virma, Hoxa13, Csnk2a1, Gck, Nelfb, Mks1, Cdc20, Eif3e, Carnmt1, Ppard, Ints15, Maf, Pax6, Elp2, Ilk, Ddah1, Ercc1,
Foxi3, Fktn, Gli3, Rfx3, Rlim, Amot, Lamc1, Pdgfra, Ptpn11, Foxp4, Htt, Map2k1, Palb2, Phox2b, Rock1, Dzip1, Arl2bp, Hic2, Fn1, Pgap6, Vps26a, Rela, F2, Hmgcl, Pogz,
Rangap1, Rab6a, Dnajc24, Tmsb4x, Brd1, Bmpr2, Rragc, Ssbp3, Cep41, Tsc2, Armc5, Nfe2l1, Mfn2, Tfap2c, Elovl6, Dnd1, Vhl, Tpt1, Gfus, Dsg2, F3, Ift57, G6pdx, Gata1, Shh,
F10, Fbxw8, Zfp949, Ece1, Dicer1, Glul, Ddx3x, Ciroz, Angptl6, S100a8, Egfr, Itgav, Tada3, Foxc2, Arid3a, Ldha, Uba3, Eif4e, Sel1l, Brpf1, Srebf1, T, Secisbp2, Mcl1, Tfap2a,
Ftl1, Inpp5e, Lefty1, Mettl14, Dhx8, Zfp36l1, Atxn2l, Ube2q1, Xpo7, Mib2, Pdgfa, Th, Thoc2, Mttp, Piezo1, Plod3, Scrib, Mb, Raf1, Elavl1, Flt1, Ihh, Dbh, Stag1, Patz1,
Fanci, Hopx, Gata3, Ubc, Elf3, Aff4, Rai1, Ift88, Prickle1, Gtf2i, Porcn, Socs3, Lhx1, Phactr4, Nek7, Intu, Cnnm2, Ambra1, Tbp, Capns1, Xrcc2, Cdh5, Vdac1, Itgb8, Amn,
Kif4, Mta2, Kmt2b, Hmces, Supv3l1, Pkd1, Gnl3, Grip1, Atg13, Hspd1, Bap1, Spint2, Stip1, Shox2, Wdr1, Tulp3, Vegfa, Arpp19, Lcmt1, Crebbp, Smarce1, Med16, Impa1, Mapk14, Trp53,
Zfp42, Lifr, Chaf1a, Tgif1, Med1, Becn2, Kif22, Rab23, Foxq1, Pgm1, Hdac2, Cfap276, Foxp2, Mfn1, Myl1, Braf, Itga7, Lbx1, Casp8, Hand1, Smchd1, Aifm1, Foxn3, Hif1a, Gcm2,
Prdm6, Brca2, Hes1, Osr1, Tnnt2, Efnb2, Eya1, Pitx2, Rigi, Gne, Pikfyve, Stk35, Sacm1l, Rad9b, Polr2m, Alppl2, Pdcd10, Erp44, Ankfy1, Smad4, Nodal, Mdfi, Smg1, Erbb3, Wt1,
Qrich1, Ncf4, Slx4, Naa10, Slc40a1, F2r, Gcsh, Wee1, Rbms1, Xpa, Jarid2, Tsix, Gjb3, Sulf2, Tie1, Pou2f1, Etv6, Gt(ROSA)26Sor, Hhex, Bcas3, Flnb, Itgb1, Pten, Smg6, Pon3,
Pcna, Elmo2, Sprn, Ciapin1, Apob, Htr2b, Tbx3, Bmp4, L3mbtl2, Prkci, Apc, Hars2, Pkd2, C1galt1c1, Nf2, Pcbp2, Rpl24, Cep57, Pitx1, Grhl2, P3h2, Tra2b, Trit1, Sall4, Ccn1,
Fbn1, Tnrc6a, Tgfb1, Insm1, Eef1e1, Ep300, Prkd1, Hspg2, Bbs4, Ctdnep1, E2f3, Lfng, Lonp1, Grk2, Ptk2, Gdf3, Tfpi, Syna, Rpl38, Bcl2l11, Ptprj, Mecom, Commd1, Tmem14c, Cluap1,
Rgs4, Slc39a4, Fgfr1, Hmgn1, Flrt2, Trim71
